Organism: Bos taurus
Source: Gene Ontology annotations
Aspect: molecular function
Evidence codes: IEA electronic annotation; ISS sequence or structural similarity

Genes annotated directly (1):
- ENTPD1 (ectonucleoside triphosphate diphosphohydrolase 1): enables, ISS; IEA

GO term: ITPase activity
Catalysis of the reaction: ITP + H2O = IDP + H+ + phosphate.
Identifier: GO:0103023
Parent terms: is a ribonucleoside triphosphate phosphatase activity
